# BRSK2 (BR serine/threonine kinase 2)

Organism: Homo sapiens
Source: PTMsigDB
Category: kinase substrate sites curated by PhosphoSitePlus

Substrates and sites (5):
- PRKAA1 (protein kinase AMP-activated catalytic subunit alpha 1): T183
- MAPT (microtubule associated protein tau): S262; S356
- CDK16 (cyclin dependent kinase 16): S12
- ARHGDIA (Rho GDP dissociation inhibitor alpha): S174
- TSC2 (TSC complex subunit 2): S1387
